GO term: negative regulation of fat cell proliferation
Species: Bos taurus
Database: Gene Ontology annotations
Description: Any process that stops or decreases the rate or extent of fat cell proliferation.
Identifier: GO:0070345
Synonyms: down regulation of fat cell proliferation; down-regulation of fat cell proliferation; downregulation of fat cell proliferation; negative regulation of adipocyte proliferation; negative regulation of adipose cell proliferation
Parent terms: is a negative regulation of cell population proliferation; is a regulation of fat cell proliferation
Regulates: negatively regulates fat cell proliferation
Aspect: biological process
Evidence codes: IEA electronic annotation; ISS sequence or structural similarity

Genes annotated directly (3):
- TFDP1 (transcription factor Dp-1): involved in, ISS
- E2F3 (E2F transcription factor 3): involved in, IEA
- E2F1 (E2F transcription factor 1): involved in, IEA
